Gene list: bone development
Species: Homo sapiens
Database: Harmonizome dataset GO Biological Process Annotations 2025
Description: The process whose specific outcome is the progression of bone over time, from its formation to the mature structure. Bone is the hard skeletal connective tissue consisting of both mineral and cellular components. (Gene Ontology, GO_0060348)
Link: http://amigo.geneontology.org/amigo/term/GO:0060348
Set type: biological process
Association: gene-biological process associations from curated gene annotations
Measurement: association by literature curation

Genes (45):
MBTPS2 FGFR3 IFITM5 ATG9B PPIB SULF1 RANBP3L LTF ATG9A LRP5 PTPRC TP53 P3H1 FGF8 STC1 OPTC SH3PXD2B SKI AKAP13 SULF2 EPYC PLS3 LRRC17 OSR2 GNAS
BGLAP MMP13 TGM2 VKORC1 BMP6 OGN SLC10A7 GH1 MRPL13 GJA1 MYOC TFAP2A CYP26B1 SBDS SFRP4 NOTUM FGFR2 PTGER4 WNT1 DYM
